Transcription factor: E2f3 (E2F transcription factor 3)
Species: Mus musculus
Database: DoRothEA
Confidence scale: A (highest, curated) to E (lowest, predicted from motifs or co-expression)

Confidence A, positive mode of regulation (12):
Aurka, Cdc6, Cdkn1a, E2f1, Map3k5, Mcm5, Mcm6, Mcm7, Mycn, Plk1, Trp53bp2, Trp73
